Transcription factor: SOX14 (SRY-box transcription factor 14)
Species: Homo sapiens
Database: ChEA3 tissue library, other lower GI
Content: genes co-expressed with the factor in samples of this tissue

Co-expressed genes (300):
SPANXA1, SPANXA2, IGHV3OR16-8, IGHV3OR16-10, XAGE1B, XAGE1A, SOX1, CES1P2, STYXL2, IGKV1-13, MAGEB2, RP11-468N14.10, APCDD1L, UGT2B26P, SPANXB1, RP11-1137G4.4, RPL23AP39, RP11-813N20.2, OR5M6P, IGLV6-57, KRT79, LRRC38, OR4A1P, IGHG2, CALCA,
LCE3D, IGHV3-60, IGLVI-56, AREG, AKR1C1, RFX8, HHIPL2, RP11-468N14.6, LCE2D, RP11-738O11.12, RP3-455E7.1, AP000949.1, RP4-614C10.5, CTB-60B18.15, KRT43P, RPS26P24, IGHV3OR16-9, PCOLCE2, PCMTD1P3, RP13-644M16.1, KRTAP13-2, PSMC1P5, OR10N1P, AP000647.3, FOXG1,
OR5D13, MAGEA2B, DDX43P3, DAMA-236L13.19, CRYAA, RP11-536C10.5, RFPL4AP6, BPIFB5P, PRAC1, HMGN1P11, LY6G6D, IGLV2-33, IGHV3-43, TULP3P1, NOX1, IGHV3-75, RP11-80F22.8, KCNN4, IL36B, CTB-31N19.4, PTPRO, SLCO1B3, SPANXN1, RGS21, IGHV7-56,
RP13-644M16.2, AC103563.4, KRTAP10-6, OR5L2, PPIAL4C, RP11-468N14.4, RP11-125O5.2, IGHG3, PPP1R12BP2, IGHV3-6, CTD-3214H19.16, IGHG4, RP11-1212A22.8, RP11-1267H10.4, OR6B3, IGHV3-65, IGKV2-40, IGHV2-26, LL22NC03-24A12.9, SERPIND1, UGT1A11P, AC013444.1, ERFE, IGHVII-31-1, AC009286.1,
RP11-361F15.5, RP11-508N22.6, LHX3, RP11-19J5.1, TRBV8-2, ALG1L14P, RP11-463H24.1, IGKV3D-15, IGHJ5, RPSAP39, RP4-800G7.1, FUCA1P1, RP11-83M16.1, CFHR2, OR10J6P, SPANXD, IGLV3-29, RP11-328P23.2, PPBPP2, IGKV2OR2-1, KRTAP4-1, MARCHF11, RP11-1267H10.1, IGHV1OR15-9, RP11-443P15.2,
HOXB9, IGHV1-12, RPSAP71, IGLV8-61, IGHV1OR15-6, CEACAM5, C10orf90, LL22NC03-88E1.18, IGKV2-26, CFHR5, CD70, AZGP1, IGHV3-38, IGKV1-33, KRT6B, UGT2A1, RP11-88L20.1, IGLV3-21, FGFR3P5, OR2L2, L1TD1, IGKV1OR2-1, RP11-812E19.9, RP11-618I10.2, RPS28P7,
RNF43, NEFLP1, SPOPL, SCML2P1, UGT2A2, FOXQ1, SRXN1, IGKV1OR-2, AZGP1P1, CEACAM6, IGHV4-61, IGHV3-62, ATP5MC1P6, RP11-298A10.2, PROSER1, UGT1A9, TFF1, OR11M1P, BAAT, RP11-414C16.1, IGKV6D-21, IGKV3-20, LIPM, UGT2A3, FERMT1,
PYGB, RP11-290I21.2, SPRR2D, UGT2B27P, AQP7P3, RP13-644M16.5, RP11-1379J22.7, RP5-991C6.2, IGHV4-39, IGKV1-6, RP11-1267H10.3, IGHV1-67, RP4-609E1.2, IGLC1, IGHV3-11, RP11-122L4.2, GPX2, IGKV2D-40, UGT2B4, HNRNPA1P26, IGLV2-5, CPN1, CFHR4, F9, RP11-834C11.12,
RBMXP2, FRG2EP, IGKV1D-35, FZD10, RP11-468N14.09, PRR35, IGKV1OR2-11, IGKV1OR2-9, NXPE4, TMPRSS11E, CTD-2005D20.1, UGT2B10, RP11-404G16.2, TRIML1, ZNF773, UGT2B7, C3P1, APCS, NTMT2, CLCNKB, DKK4, TMEM174, FOXI1, IGHV1-14, AMBP,
SLCO1B1, GGH, IGKV3-7, APOA5, RP11-441M10.1, CRP, TNFRSF6B, IGKV1D-27, HPX, IGLV2-11, PON1, SDC1, UMOD, RP11-310E22.6, LYRM2, USP40, MAPK6P2, APOA2, IGHVII-78-1, IGHJ4, TF, AC136616.2, KNG1, CT83, IGKV1D-39,
IGHV6-1, PLG, APOH, GLYATL1P4, IGHG1, WFDC10A, FGA, IGHV3OR15-7, RP11-320N7.1, AMELX, ATP6V1G3, HRG, CTA-444M12.3, MTCO3P5, IGKV1-9, IGLV2-18, HAO1, HP, SERPINA11, IGHV3-71, CPNE7, IGHV3-19, CYP2E1, FGG, SERPINC1,
CACNA2D4, C9, IGHV1-2, AC090094.1, SERPINB5, RP11-468N14.7, PGDP1, FOXI2, IGLV3-1, DTNA, PGLYRP2, IGKV6-21, ITIH3, IGHV3-23, APMAP, SLC14A1, RP11-5P18.10, NAT8, MAT1A, RP11-618I10.4, ITIH1, LGR6, RP11-468N14.3, IGLV3-6, RUBCNL
